impaired macrophage chemotaxis
Mus musculus (genes given as human orthologs), Harmonizome dataset MPO Gene-Phenotype Associations

reduced diffusion or accumulation of macrophages in tissues or cells in response to a wide variety of substances released at the sites of inflammatory reactions (Mammalian Phenotype Ontology, MP_0003799)

Link: http://www.informatics.jax.org/searches/Phat.cgi?id=MP:0003799
Set type: phenotype
Association: gene-phenotype associations from phenotyping studies of knockout mice
Measurement: association by various assays depending on phenotype

Genes (36):
- ANGPTL2 (angiopoietin like 2)
- B4GALT1 (beta-1,4-galactosyltransferase 1)
- CCL13 (C-C motif chemokine ligand 13)
- CCR2 (C-C motif chemokine receptor 2)
- CCR5 (C-C motif chemokine receptor 5)
- CDKN1A (cyclin dependent kinase inhibitor 1A)
- CMKLR1 (chemerin chemokine-like receptor 1)
- CSF1 (colony stimulating factor 1)
- CSF2 (colony stimulating factor 2)
- CX3CR1 (C-X3-C motif chemokine receptor 1)
- CXCR3 (C-X-C motif chemokine receptor 3)
- FLT1 (fms related receptor tyrosine kinase 1)
- FPR2 (formyl peptide receptor 2)
- GPR132 (G protein-coupled receptor 132)
- IL4R (interleukin 4 receptor)
- ITGA4 (integrin subunit alpha 4)
- ITGB3 (integrin subunit beta 3)
- JMJD6 (jumonji domain containing 6, arginine demethylase and lysine hydroxylase)
- LGALS3 (galectin 3)
- LITAF (lipopolysaccharide induced TNF factor)
- MMP7 (matrix metallopeptidase 7)
- MYO9B (myosin IXB)
- NINJ1 (ninjurin 1)
- PIK3CG (phosphatidylinositol-4,5-bisphosphate 3-kinase catalytic subunit gamma)
- PLAU (plasminogen activator, urokinase)
- PLEC (plectin)
- PTGES (prostaglandin E synthase)
- PTK2B (protein tyrosine kinase 2 beta)
- PTN (pleiotrophin)
- REL (REL proto-oncogene, NF-kB subunit)
- ROCK1 (Rho associated coiled-coil containing protein kinase 1)
- S100A4 (S100 calcium binding protein A4)
- SELP (selectin P)
- SPP1 (secreted phosphoprotein 1)
- TRAF3IP2 (TRAF3 interacting protein 2)
- TRPV2 (transient receptor potential cation channel subfamily V member 2)
